Organism: Bos taurus
Source: Gene Ontology annotations
Aspect: molecular function
Evidence codes: IEA electronic annotation

Genes annotated directly (1):
- EPHX1: enables, IEA

Further genes annotated to more specific terms (8):
- DHCR7 (7-dehydrocholesterol reductase)
- EBP (EBP cholestenol delta-isomerase)
- EPHX2
- EPHX3
- EPHX4
- LTA4H
- TMEM86A (transmembrane protein 86A)
- TMEM86B (transmembrane protein 86B)

GO term: ether hydrolase activity
Catalysis of the hydrolysis of an ether bond, -O-.
Identifier: GO:0016803
Parent terms: is a hydrolase activity, acting on ether bonds
Child terms with annotated genes: epoxide hydrolase activity (5); leukotriene-A4 hydrolase activity (1); cholesterol-5,6-oxide hydrolase activity (2); alkenylglycerophosphocholine hydrolase activity (2)
